# negative regulation of Notch signaling pathway (GO:0045746)

Organism: Mus musculus
Source: miEAA, GO Annotations indirect mature

microRNAs (80):
mmu-miR-10a-5p, mmu-miR-10b-5p, mmu-miR-1187, mmu-miR-1192, mmu-miR-1195, mmu-miR-124-3p, mmu-miR-124-5p, mmu-miR-125a-5p, mmu-miR-125b-5p, mmu-miR-127-3p, mmu-miR-139-5p, mmu-miR-150-5p, mmu-miR-15a-5p, mmu-miR-181a-5p, mmu-miR-188-3p, mmu-miR-190a-5p, mmu-miR-1929-5p, mmu-miR-19b-3p, mmu-miR-205-5p, mmu-miR-20a-5p, mmu-miR-223-3p, mmu-miR-24-3p, mmu-miR-26a-5p, mmu-miR-297a-5p, mmu-miR-297b-3p,
mmu-miR-298-5p, mmu-miR-301b-3p, mmu-miR-3057-3p, mmu-miR-3082-5p, mmu-miR-3084-3p, mmu-miR-3089-5p, mmu-miR-329-3p, mmu-miR-339-5p, mmu-miR-342-3p, mmu-miR-3473c, mmu-miR-3473d, mmu-miR-34a-5p, mmu-miR-34b-5p, mmu-miR-34c-5p, mmu-miR-351-5p, mmu-miR-362-3p, mmu-miR-363-5p, mmu-miR-377-3p, mmu-miR-3971, mmu-miR-425-5p, mmu-miR-451a, mmu-miR-466a-3p, mmu-miR-466a-5p, mmu-miR-466d-3p, mmu-miR-466d-5p,
mmu-miR-466e-3p, mmu-miR-466e-5p, mmu-miR-466f-3p, mmu-miR-466i-3p, mmu-miR-466i-5p, mmu-miR-466k, mmu-miR-466l-3p, mmu-miR-466l-5p, mmu-miR-466n-3p, mmu-miR-466p-5p, mmu-miR-467f, mmu-miR-467g, mmu-miR-495-3p, mmu-miR-5046, mmu-miR-5135, mmu-miR-665-3p, mmu-miR-669f-3p, mmu-miR-669m-3p, mmu-miR-672-5p, mmu-miR-674-5p, mmu-miR-692, mmu-miR-706, mmu-miR-709, mmu-miR-712-5p, mmu-miR-758-3p,
mmu-miR-759, mmu-miR-7b-5p, mmu-miR-804, mmu-miR-876-5p, mmu-miR-9-5p
